# branchiomotor neuron axon guidance

Organism: Gallus gallus
Source: Gene Ontology annotations
Aspect: biological process
Evidence codes: IEA electronic annotation

The process in which a branchiomotor neuron growth cone is directed to a specific target site. Branchiomotor neurons are located in the hindbrain and innervate branchial arch-derived muscles that control jaw movements, facial expression, the larynx, and the pharynx.

Genes annotated directly (1):
- PLXNA4 (plexin A4): involved in, IEA

Identifier: GO:0021785
Synonyms: BMN axon guidance; branchial motor axon guidance; special visceral motor neuron axon guidance
Parent terms: is a motor neuron axon guidance
